# positive regulation of otic vesicle morphogenesis

Organism: Mus musculus
Source: Gene Ontology annotations
Aspect: biological process
Evidence codes: IMP mutant phenotype

Any process that activates or increases the frequency, rate or extent of otic vesicle morphogenesis.

Genes annotated directly (1):
- Stox1 (storkhead box 1): involved in, IMP (occurs in auditory epithelial cell) PMID:25677106

Identifier: GO:1904120
Synonyms: up regulation of otic vesicle morphogenesis; up-regulation of otic vesicle morphogenesis; upregulation of otic vesicle morphogenesis
Parent terms: is a positive regulation of animal organ morphogenesis; is a regulation of otic vesicle morphogenesis; is a positive regulation of morphogenesis of an epithelium
Regulates: positively regulates otic vesicle morphogenesis
